GO term: ER lumen protein retrieval receptor activity
Species: Gallus gallus
Database: Gene Ontology annotations
Description: Binding to an endoplasmic reticulum (ER) retention sequence, a short stretch of amino acids found in a protein that acts as a signal to retain the protein within the ER.
Identifier: GO:0046923
Synonyms: endoplasmic reticulum retention sequence binding
Parent terms: is a signal sequence receptor activity
Aspect: molecular function
Evidence codes: IBA biological aspect of ancestor; IDA direct assay; IEA electronic annotation

Genes annotated directly (3):
- CEMIP (cell migration inducing hyaluronan binding protein): enables, IEA
- KDELR2 (KDEL endoplasmic reticulum protein retention receptor 2): enables, IDA PMID:30846601; IEA; IBA
- KDELR3 (KDEL endoplasmic reticulum protein retention receptor 3): enables, IEA; IBA
